Phenotype: decreased glutamate-cysteine ligase activity
Species: Schizosaccharomyces pombe
Database: PomBase single-locus phenotype annotations
Description: A molecular function phenotype in which the observed rate of glutamate-cysteine ligase activity is decreased.
Identifier: FYPO:0002855
Synonyms: reduced glutamate-cysteine ligase activity
Parent terms: is a decreased catalytic activity; is a abnormal glutamate-cysteine ligase activity

Genes whose perturbation gives this phenotype (1):
- gcs1 (glutamate-cysteine ligase Gcs1): gcs1-MN70 (unknown, Not assayed or wild type, Enzyme assay data) PMID:2894829
